Organism: Mus musculus
Source: miEAA, GO Annotations indirect mature

microRNAs (17):
- mmu-miR-136-5p
- mmu-miR-15a-5p
- mmu-miR-24-3p
- mmu-miR-297a-5p
- mmu-miR-297b-5p
- mmu-miR-297c-5p
- mmu-miR-324-3p
- mmu-miR-329-3p
- mmu-miR-362-3p
- mmu-miR-466f-3p
- mmu-miR-466i-3p
- mmu-miR-466m-3p
- mmu-miR-466o-3p
- mmu-miR-568
- mmu-miR-664-3p
- mmu-miR-703
- mmu-miR-7b-5p

microRNA set: potassium ion transmembrane transporter activity (GO:0015079)
